# 2-alkenal reductase [NAD(P)H] activity

Organism: Saccharomyces cerevisiae S288C
Source: Gene Ontology annotations
Aspect: molecular function
Evidence codes: IDA direct assay

Catalysis of the reaction: n-alkanal + NAD(P)+ = alk-2-enal + NAD(P)H + H+.

Genes annotated directly (1):
- ZTA1 (NADPH:quinone reductase): enables, IDA PMID:21276778

Identifier: GO:0032440
Synonyms: 2-alkenal reductase [NAD(P)+] activity
Parent terms: is a oxidoreductase activity, acting on the CH-CH group of donors, NAD or NADP as acceptor
